GO term: transcription initiation at RNA polymerase II promoter
Species: Sus scrofa
Database: Gene Ontology annotations
Description: A transcription initiation process that takes place at a RNA polymerase II gene promoter. Messenger RNAs (mRNA) genes, as well as some non-coding RNAs, are transcribed by RNA polymerase II.
Identifier: GO:0006367
Synonyms: transcription initiation from Pol II promoter; transcription initiation from RNA polymerase II promoter
Parent terms: is a DNA-templated transcription initiation; part of transcription by RNA polymerase II
Child terms with annotated genes: transcriptional start site selection at RNA polymerase II promoter (1); transcription initiation-coupled chromatin remodeling (38); RNA polymerase II preinitiation complex assembly (24); RNA polymerase II transcription initiation surveillance (19)
Aspect: biological process
Evidence codes: IBA biological aspect of ancestor; IEA electronic annotation

Genes annotated directly: involved in, IEA (22):
A0A286ZZK3, A0A287ARI6, A0A287B4W4, A0A8D0P6A0, A0A8W4FA63, A0A8W4FLZ6, CDK7, GTF2A2, GTF2B, GTF2F2, GTF2H1, GTF2H5, MAZ, POLR2F, POLR2K, POLR2M, TAF11, TAF12, TAF6, TAF6L, TAF7, TAF7L

Genes annotated directly: involved in, IBA (6):
GTF2H3 MED8 GTF2H2C TAF4B GTF2H4 TAF8

Genes annotated directly: involved in, IEA; IBA (6):
ERCC3, GTF2A1, GTF2A1L, GTF2E1, GTF2E2, GTF2F1

Genes annotated directly: involved in, IBA; IEA (8):
POLR2B, CCNH, TAF5, POLR2I, TAF10, TAF4, TAF2, POLR2G

Further genes annotated to more specific terms (62):
INTS8 APOBEC1 DPY30 HEMK2 KDM5A INTS1 PADI2 ARID5B TET1 INTS12 CTCFL INTS10 ATAD2B SMARCD1 FAM47E ATAD2 INTS11 BRD7 APEX1 MYOCD SMARCA4 ASH2L PRMT3 KMT2A INTS14
GLYR1 ARMC5 INTS5 TAF13 ZNHIT1 INTS15 INTS7 PPP2CA RBX1 TAF3 SMARCB1 STBD1 KAT7 TRMT112 PHF2 INTS4 VPS72 TAF9 EGR1 SPHK2 ATF2 INTS2 MEN1 SPI1 INTS13
ESR1 AICDA EP300 INTS3 LOC100624836 INTS6 RBBP5 DR1 RBM14 PPP2R1A APOBEC2 INTS9
